Organism: Mus musculus
Source: miEAA, miRTarBase mature

microRNAs (4):
mmu-miR-3082-5p, mmu-miR-139-5p, mmu-miR-5135, mmu-miR-1896

microRNA set: Orai3
